Organism: Homo sapiens
Source: Probes & Drugs

Targets (49):
- SCNN1B (sodium channel epithelial 1 subunit beta): inhibitor
- ASIC2 (acid sensing ion channel subunit 2): blocker, inhibitor; biochemical pActivity 4.6
- SCNN1D (sodium channel epithelial 1 subunit delta): inhibitor
- RORC (RAR related orphan receptor C): biochemical pActivity 4.45
- SCNN1A (sodium channel epithelial 1 subunit alpha): inhibitor; biochemical pActivity 6.11
- ADORA2A (adenosine A2a receptor): cellular pActivity 4.94
- CYP2D6 (cytochrome P450 family 2 subfamily D member 6 (gene/pseudogene)): biochemical pActivity 4.7
- SLC22A1 (solute carrier family 22 member 1): cellular pActivity 4.24
- FTO (FTO alpha-ketoglutarate dependent dioxygenase): biochemical pActivity 5.32
- SLC9A3 (solute carrier family 9 member A3): inhibitor; biochemical pActivity 4.0
- MAOA (monoamine oxidase A): biochemical pActivity 5.32; cellular pActivity 5.41
- KDM4E (lysine demethylase 4E): biochemical pActivity 4.55
- CYP2C19 (cytochrome P450 family 2 subfamily C member 19): biochemical pActivity 4.6
- SCNN1G (sodium channel epithelial 1 subunit gamma): inhibitor
- TRPA1 (transient receptor potential cation channel subfamily A member 1): inhibitor
- SLC9A2 (solute carrier family 9 member A2): biochemical pActivity 6.0
- HTT (huntingtin): biochemical pActivity 4.45
- ALDH1A1 (aldehyde dehydrogenase 1 family member A1): biochemical pActivity 4.55
- SCN5A (sodium voltage-gated channel alpha subunit 5): biochemical pActivity 6.11
- DYRK1A (dual specificity tyrosine phosphorylation regulated kinase 1A): biochemical pActivity 5.04
- SLC9A1 (solute carrier family 9 member A1): cellular pActivity 4.01
- TRPC7 (transient receptor potential cation channel subfamily C member 7): blocker
- CYP1A2 (cytochrome P450 family 1 subfamily A member 2): biochemical pActivity 4.9
- HTR2B (5-hydroxytryptamine receptor 2B): biochemical pActivity 5.25
- PRSS1 (serine protease 1): biochemical pActivity 4.49
- ASIC3 (acid sensing ion channel subunit 3): blocker; biochemical pActivity 4.5
- AOC3 (amine oxidase copper containing 3): biochemical pActivity 5.0
- ADORA1 (adenosine A1 receptor): biochemical pActivity 5.7
- ADRA1A (adrenoceptor alpha 1A): biochemical pActivity 5.57
- GAA (alpha glucosidase): biochemical pActivity 4.45
- OPRM1 (opioid receptor mu 1): biochemical pActivity 5.4
- SLC9A5 (solute carrier family 9 member A5): inhibitor; biochemical pActivity 4.68; cellular pActivity 4.49
- TDP1 (tyrosyl-DNA phosphodiesterase 1): biochemical pActivity 7.75
- HPGD (15-hydroxyprostaglandin dehydrogenase): biochemical pActivity 4.7
- SLC22A2 (solute carrier family 22 member 2): cellular pActivity 5.33
- LMNA (lamin A/C): biochemical pActivity 7.95
- TRPC6 (transient receptor potential cation channel subfamily C member 6): antagonist
- ASIC1 (acid sensing ion channel subunit 1): blocker, inhibitor; biochemical pActivity 4.68; cellular pActivity 4.52
- AOC1 (amine oxidase copper containing 1): inhibitor
- GLA (galactosidase alpha): biochemical pActivity 4.4
- GABRA6 (gamma-aminobutyric acid type A receptor subunit alpha6): antagonist
- PLAU (plasminogen activator, urokinase): inhibitor; biochemical pActivity 5.16
- TSHR (thyroid stimulating hormone receptor): biochemical pActivity 4.4
- BLM (BLM RecQ like helicase): biochemical pActivity 4.4
- TRPV2 (transient receptor potential cation channel subfamily V member 2): blocker
- HSD17B10 (hydroxysteroid 17-beta dehydrogenase 10): biochemical pActivity 4.9
- HTR1A (5-hydroxytryptamine receptor 1A): biochemical pActivity 4.95; cellular pActivity 4.8
- PKD2L1 (polycystin 2 like 1, transient receptor potential cation channel): blocker
- THRB (thyroid hormone receptor beta): biochemical pActivity 5.3

Compound: AMILORIDE
